Organism: Homo sapiens
Source: Harmonizome dataset PFOCR Pathway Figure Associations 2024
Set type: pathway
Association: protein-pathway associations extracted from figures in published literature
Measurement: association by literature curation

Genes (10):
BAD, MDM2, MLST8, MTOR, PDK1, PTEN, RHEB, RICTOR, TSC1, TSC2

Gene list: PMC2834432__F1
Phosphatidylinositol 3-kinase (PI3K) signaling cascade (Pathway Figure Optical Character Recognition, )
Study: PMC2834432
Link: https://pfocr.wikipathways.org/figures/PMC2834432__F1.html
